# Alzheimer Disease

Organism: Homo sapiens
Source: Comparative Toxicogenomics Database

Marker or mechanism genes (104):
- A2M (alpha-2-macroglobulin): PMID 15023809, 9697696, 9811940
- ABCA7 (ATP binding cassette subfamily A member 7): PMID 21460840, 25807283
- ABI3 (ABI family member 3): PMID 28714976
- ACE (angiotensin I converting enzyme): PMID 10643899, 14872014, 17192785, 30820047, 9916793
- ACHE (acetylcholinesterase (Yt blood group)): PMID 22944069, 23047022
- ADAM10 (ADAM metallopeptidase domain 10): PMID 30820047
- ADAMTS1 (ADAM metallopeptidase with thrombospondin type 1 motif 1): PMID 30820047
- AMFR (autocrine motility factor receptor): PMID 22313999
- APH1B (aph-1B gamma-secretase subunit): PMID 33589840
- APOC1 (apolipoprotein C1): PMID 29107063, 30319691
- APOE (apolipoprotein E): PMID 19734902, 20819998, 24162737, 24473795, 27023435
- APP (amyloid beta precursor protein): PMID 12192006, 12572668, 12746438, 12852432, 1497677
- ARC (activity regulated cytoskeleton associated protein): PMID 18503570
- ATP5F1A (ATP synthase F1 subunit alpha): PMID 19374891
- BACE1 (beta-secretase 1): PMID 16407166
- BAX (BCL2 associated X, apoptosis regulator): PMID 18077176
- BCHE (butyrylcholinesterase): PMID 23022600
- BCL2 (BCL2 apoptosis regulator): PMID 18077176
- BDNF (brain derived neurotrophic factor): PMID 17344400
- BIN1 (bridging integrator 1): PMID 21460841, 33589840
- CALM1 (calmodulin 1): PMID 11470324
- CASP3 (caspase 3): PMID 18077176
- CASS4 (Cas scaffold protein family member 4): PMID 30320580, 33589840
- CCDC6 (coiled-coil domain containing 6): PMID 33589840
- CD2AP (CD2 associated protein): PMID 21460840, 21460841, 30320580
- CD33 (CD33 molecule): PMID 21460840, 21460841
- CHRNA7 (cholinergic receptor nicotinic alpha 7 subunit): PMID 18071042
- CHRNB2 (cholinergic receptor nicotinic beta 2 subunit): PMID 17192785
- CLU (clusterin): PMID 19734902, 19734903, 21460841
- CR1 (complement C3b/C4b receptor 1 (Knops blood group)): PMID 19734903, 21460841
- CST3 (cystatin C): PMID 17192785, 18026100
- CYP2D6 (cytochrome P450 family 2 subfamily D member 6 (gene/pseudogene)): PMID 7574463
- CYP46A1 (cytochrome P450 family 46 subfamily A member 1): PMID 19286353
- DHCR24 (24-dehydrocholesterol reductase): PMID 23042211
- DPYSL2 (dihydropyrimidinase like 2): PMID 19374891
- EIF2S1 (eukaryotic translation initiation factor 2 subunit alpha): PMID 17406652
- ENO1 (enolase 1): PMID 19374891
- EPHA1 (EPH receptor A1): PMID 21460840, 21460841
- ESR1 (estrogen receptor 1): PMID 17192785
- F2 (coagulation factor II, thrombin): PMID 8333868
- GAPDHS (glyceraldehyde-3-phosphate dehydrogenase, spermatogenic): PMID 17192785
- GSK3B (glycogen synthase kinase 3 beta): PMID 17409235, 22944069
- HFE (homeostatic iron regulator): PMID 15060098, 17047092
- HLA-DRB5 (major histocompatibility complex, class II, DR beta 5): PMID 27713094
- HMOX1 (heme oxygenase 1): PMID 11144356
- IDE (insulin degrading enzyme): PMID 17192785
- IGF1 (insulin like growth factor 1): PMID 15750215
- IGF1R (insulin like growth factor 1 receptor): PMID 15750215
- IGF2 (insulin like growth factor 2): PMID 15750215
- IGF2R (insulin like growth factor 2 receptor): PMID 15750215
- IL1B (interleukin 1 beta): PMID 18675847
- INPP5D (inositol polyphosphate-5-phosphatase D): PMID 30320580
- INS (insulin): PMID 15750215, 9443474
- INSR (insulin receptor): PMID 24055495
- IQCK (IQ motif containing K): PMID 30820047
- MAOB (monoamine oxidase B): PMID 21075085, 7816197
- MAPT (microtubule associated protein tau): PMID 12852432, 14517953, 15750215, 20157255, 21715663
- MIR100 (microRNA 100): PMID 25992776
- MIR146A (microRNA 146a): PMID 22099153, 25992776
- MIR296 (microRNA 296): PMID 25992776
- MIR3622B (microRNA 3622b): PMID 25992776
- MIR375 (microRNA 375): PMID 25992776
- MIR4467 (microRNA 4467): PMID 25992776
- MIR505 (microRNA 505): PMID 25992776
- MIR708 (microRNA 708): PMID 25992776
- MIR766 (microRNA 766): PMID 25992776
- MPO (myeloperoxidase): PMID 15023809
- MS4A4A (membrane spanning 4-domains A4A): PMID 21460841
- MTHFR (methylenetetrahydrofolate reductase): PMID 17192785
- NCK2 (NCK adaptor protein 2): PMID 33589840
- NCSTN (nicastrin): PMID 17192785
- NECTIN2 (nectin cell adhesion molecule 2): PMID 29107063, 30319691, 30320580
- NOS3 (nitric oxide synthase 3): PMID 10514107, 16813604
- NPY (neuropeptide Y): PMID 11709213
- PCDH11X (protocadherin 11 X-linked): PMID 19136949
- PGRMC1 (progesterone receptor membrane component 1): PMID 25390692
- PICALM (phosphatidylinositol binding clathrin assembly protein): PMID 19734902, 21460841
- PILRA (paired immunoglobin like type 2 receptor alpha): PMID 33589840
- PLAU (plasminogen activator, urokinase): OMIM 104300
- PLCG2 (phospholipase C gamma 2): PMID 28714976
- PPARG (peroxisome proliferator activated receptor gamma): PMID 15993441, 16407166, 30328325
- PRNP (prion protein (Kanno blood group)): PMID 17192785
- PSEN1 (presenilin 1): PMID 15622541, 16449385, 16651627, 17192785, 17573346
- PSEN2 (presenilin 2): PMID 12925374, 16651627, 9050898
- PTK2B (protein tyrosine kinase 2 beta): PMID 33589840
- PYY (peptide YY): PMID 11709213
- RELN (reelin): PMID 20610758
- SLC2A4 (solute carrier family 2 member 4): PMID 24055495
- SLC30A4 (solute carrier family 30 member 4): PMID 16580781
- SLC30A6 (solute carrier family 30 member 6): PMID 16580781
- SNAR-I (small NF90 (ILF3) associated RNA I): PMID 30320580
- SOD2 (superoxide dismutase 2): PMID 19374891
- SPRED2 (sprouty related EVH1 domain containing 2): PMID 33589840
- TF (transferrin): PMID 15060098, 17192785
- TFAM (transcription factor A, mitochondrial): PMID 17192785
- TNF (tumor necrosis factor): PMID 17192785
- TOMM40 (translocase of outer mitochondrial membrane 40): PMID 27023435, 29107063, 30319691, 30320580
- TPI1 (triosephosphate isomerase 1): PMID 19374891
- TPP1 (tripeptidyl peptidase 1): PMID 10320038
- TREM2 (triggering receptor expressed on myeloid cells 2): PMID 24663666, 28714976
- TSPAN14 (tetraspanin 14): PMID 33589840
- VEGFA (vascular endothelial growth factor A): PMID 15732116
- VSNL1 (visinin like 1): PMID 25806004
- WWOX (WW domain containing oxidoreductase): PMID 30820047

Therapeutic target genes (7):
- MIR124A-3: PMID 28867212
- LEP (leptin): PMID 20157255
- CST3 (cystatin C): PMID 17192785, 18026100
- CTR1B: PMID 23827522
- CTR1C: PMID 23827522
- ATP7: PMID 23827522
- CRH (corticotropin releasing hormone): PMID 7477348

Identifier: MESH:D000544
